Organism: Homo sapiens
Source: Enrichr library Rummagene signatures
Set type: gene sets mined from supplementary tables of open-access papers
Resource: https://rummagene.com/

Labelled up (96):
ABCB6, ACKR2, AGT, AR, CD40LG, CEBPA, CEBPB, CHUK, CREB3L3, CSF1, CSF2, CTNNB1, CTSG, CXCL12, EDN1, ELAVL1, ETS1, GMNN, HES1, HGF, HIF1A, IFNA1, IFNA10, IFNA13, IFNA14,
IFNA16, IFNA17, IFNA2, IFNA21, IFNA4, IFNA5, IFNA6, IFNA7, IFNA8, IFNAR1, IFNB1, IFNG, IGF1, IKBKB, IKBKG, IKZF1, IL1B, IL21, IL33, IL6, IRF1, IRF3, IRF7, JAK1, JAK2,
JUN, KLF4, LEP, LLGL2, MECOM, MED1, MTOR, MYD88, NCOA2, NFKBIA, NR1I3, NR4A3, NRG1, NSUN6, OSM, PARP1, PIK3CG, PNPT1, POR, PPARG, PPARGC1A, PRKCE, PTCH1, RIGI, ROR1,
SASH1, SIRT1, SMAD3, SMARCA4, SOCS1, SOX1, SOX3, SP1, STAT1, STAT5B, STAT6, STING1, TGFB1, TGM2, TICAM1, TLR3, TLR4, TLR9, TNF, TRIM24, VEGFA

Gene set: PMC7263639-pgen.1008796.s012.xlsx-S4A Table Female-biased up-S4A Table Female-biased Up
Study: PMC7263639
